Organism: Homo sapiens
Source: Harmonizome dataset DISEASES Text-mining Gene-Disease Association Evidence Scores 2025
Set type: disease
Association: gene-disease associations from automated text-mining of biomedical literature
Measurement: association by text-mining

Genes (683):
HFE, HAMP, HJV, TFR2, SLC40A1, TFRC, TMPRSS6, SLC11A2, BMP6, CYBRD1, GPT, SLC39A14, IREB2, CP, ACO1, UROD, FTH1, FTL, HEPH, SERPINA1, EPO, ALB, AFP, INS, PNPLA3,
ERFE, IL6, STEAP3, F2, MB, HLA-A, SLC11A1, HP, SLC39A8, HMOX1, SLC46A1, GPX4, ATP7B, CRP, NEO1, SLC25A37, GPT2, ALAS2, TNF, FBXL5, TM6SF2, FXN, HPX, STEAP1, LTF,
RGMB, SMAD4, FLVCR1, B2M, NCOA4, GNPAT, ACVR1, IL1B, BMPR1A, TGFB1, EPAS1, SLC25A28, ALAD, TP53, GDF15, STAT3, LCN2, FECH, PCBP1, RGMA, ABCB8, HIF1A, APOE, ABCB7, MBOAT7,
CD8A, ACSL4, CD4, ACO2, ADIPOQ, CYP2E1, HBB, CTNNB1, ATP4A, CREB3L3, JAK2, ATP12A, AIFM2, IFNG, EPOR, HLA-F, BMP2, NFE2L2, STEAP2, IL1A, GCG, TLR4, ALAS1, ACVR2A, LEP,
SLC7A11, MT1E, CDAN1, ISCU, MTHFR, SEC23B, SCARA5, ACE, IGF1, GAPDH, A2M, TWSG1, ACTB, GPX2, AKT1, KRT18, PXDN, HSD17B13, PXDNL, GPX3, GPX8, SMAD5, IFNL3, PTH, TTR,
MYH7, APOB, GPX7, IL10, GPX6, MTOR, GPX5, SUGP2, DNAH8, TERT, MYBPC3, FURIN, GPC3, ACTA1, PCBP2, ABCB4, PPARA, CD163, LPCAT3, BMP4, CFTR, SLC3A2, HBE1, GLRX5, HLA-B,
UBE2D1, NR1H4, CISD1, PPARG, CBR3, DGUOK, HGF, IFNA1, PCSK7, SLC48A1, ATOX1, MYC, GLUL, FGF19, EIF5B, NFS1, CCL2, CYCS, GATA1, ANKH, PPOX, BMP5, TNNT2, KEAP1, EGF,
SREBF1, UGT1A6, SFXN1, EGLN1, KRT19, SMAD7, NFKB1, UGT1A7, INSR, APOA1, BDH2, PKM, LDLR, GSTM1, HMOX2, ABCB11, RNF217, ARID2, HNF4A, H6PD, AXIN1, GSTP1, EPCAM, SMAD9, PIEZO1,
PIK3CA, REN, UGT1A1, SEPSECS, TIMP1, GGTLC3, SPP1, GGT1, LOX, APP, TMC4, SLC22A17, PIK3CG, CASP3, NPPB, PTGS2, USF2, IFNA2, CDKN2A, JUN, ZKSCAN8, MAF, UGT1A8, SLC30A10, POMC,
UGT1A10, G6PD, PIK3CB, PIK3CD, SHBG, BMPR2, HNF1A, CXCL8, UGT1A4, BRCA1, F3, LRP1, DPP4, AGT, IL22, ABCB10, DENND3, TTN, ABCB6, FLVCR2, SOD1, SMAD6, SLC25A38, CD34, CPOX,
IL2, CYP1A2, PRL, SPTA1, GSR, CUBN, ICAM1, CYB561, FAH, ZSCAN9, SLC39A1, CCND1, PPARGC1A, PKLR, GCK, MMP9, SLC34A1, TGM2, FGF21, ATP7A, IL4, SCN5A, SLC23A2, HBS1L, SCARB1,
MPO, SOD2, SLC23A1, ARNT, SLC5A2, HMBS, LRP2, PANK2, MAPK3, EGFR, ACTC1, FOXO1, ASGR1, HMGCR, PPIG, LGALS3BP, UROS, BGLAP, IRS1, BCL2, LMNA, IL17A, NOX4, DNAL1, PTEN,
MYH14, NQO1, BMP7, CDH1, LIPC, SMAD2, SMAD3, SNCA, STEAP4, GNRH1, NFE2, SIRT1, MET, OR4A5, IFNA17, TXNDC9, IFNA21, ATP8B1, PON1, SLC30A1, TLR2, CD68, IFNA8, IFNA14, IFNA16,
IFNA7, IFNA10, XDH, CKM, SLC39A6, IFNA6, IFNA5, TXN, IFNA13, CTLA4, IFNA4, ARG1, HLA-E, FN1, ABCC2, MON1A, CD44, ATP13A2, TNNI3, FLNC, ST14, GJB2, MYL3, CKMT2, RBM20,
PPP1R3B, GDF2, FTMT, PTPRC, BRCA2, TRIM38, SLC39A5, EGLN2, MMP2, MTTP, FCGRT, GLP1R, BLVRA, CKB, VCAM1, LYRM4, RETN, CKMT1B, COL1A1, CYGB, CD36, GCLC, MELTF, CD80, RETNLB,
CEBPA, CYP2D6, CSF3, CYP2C19, FGF4, SLC30A3, CD274, SLC30A8, ELN, BMPER, FGF8, IGF2, CCR5, FGF3, HBA2, EXOC6, SCARB2, CSF2, IL18, G6PC2, TGFA, BCHE, HSPA5, LIX1, SLC4A1,
EDN1, LYPLAL1, HBA1, VWF, AVP, FGF7, SLC31A1, THPO, GTPBP1, PKP2, TNFSF11, FGF6, HLA-C, ALPL, DHODH, FGF17, TPM1, SERPINE1, ABCG2, TH, SOCS3, ARID1A, MDM2, KCNQ1, SLC39A4,
CYP7A1, AKR1D1, SLC2A1, XPR1, FGF10, KIT, FGF20, PGRMC1, FGGY, BMPR1B, NDFIP1, SREBF2, SH2B3, BAX, TNFRSF25, FGF18, GLRX3, SUCNR1, FGF9, SLC17A1, GLA, FGF5, HLA-DRB1, OR4C12, ALOX15,
FGF23, FGF22, C3, FGF16, OPTN, ORM1, PPY, HIF3A, MAP3K5, CYP2C9, CDKN1A, EGLN3, ISCA1, SCD, CCN2, ACVR2B, PGBD1, KLF1, SLC2A2, MTF1, LPL, ATG7, NOS3, FASLG, CYBB,
SLC17A4, PIK3C3, SLCO1B1, SLC35F1, TUBGCP3, RYR2, RPL19, ZNF165, BAG3, LAMP2, TXNRD1, TBL1X, PROM1, ESR1, ANKAR, CXCL1, KRT7, ANOS1, PEBP1, G6PC3, ALOX12, HDDC3, PLA2G6, CFLAR, KDR,
KRAS, SPINK1, KLF6, CALR, CCL5, SLC39A10, JAK1, DUOX2, LPIN1, MMP3, ALDOB, NCAM1, APOC3, SRC, IL13, ARG2, MYL2, CYP3A4, ATOH8, P4HA1, MAPK8, ATG5, NLRP3, FOS, ASPG,
FBL, ZBTB43, HEBP1, GLS2, HSPA4, MCOLN1, TGFBR1, SLC15A5, ABCB1, BPNT1, CHAC1, VHL, AHSG, BECN1, IL6R, HPRT1, FASN, ACP5, CD28, PRKAG2, MMP1, EIF2AK1, TMBIM4, FCGR3A, SLC39A13,
CYBA, STK11, RET, LGALS3, CXCL10, LOXL2, P4HA2, ITGAM, HLA-G, STAT5A, MYD88, SOX9, PDGFRB, SLC2A4, GSK3B, ORM2, NOS2, CCR2, PON3, GCKR, PROM2, SLC25A39, NUP210, SFXN5, PON2,
CXCR4, PIGA, SLC30A5, CYP1A1, DSG2, CETP, SLCO1B3, ATXN2, TOR1A, PRF1, NR0B2, BAMBI, STAT5B, MYPN, POR, OTC, FN3K, FCGR3B, CEACAM5, SLC28A3, KRT38, CBS, RPS6KA3, GNMT, ELANE,
FADS2, LAMP1, SST, GDF11, MT1G, FDFT1, CREB1, CIAO1, JAG1, ENPP1, STAT1, TNFRSF1A, NEMP2, TNFRSF11A, ID1, COMMD1, MLKL, PCSK9, PAH, CDC14A, CCL3, SLC31A2, MYB, EPB42, DUOX1,
MME, PNLIP, CASP1, CCL4, TPMT, IL6ST, CD19, TNFRSF10A, ALDH2, RYR1, IRF2, GOT1, VAPB, GYPA, AGTR1, NOX1, SLCO6A1, SLC35B1, TYR, EIF2AK3, ANK1, PDCD1, GCLM, RUNX2, AR,
XBP1, SLC27A5, TCF7L2, MAOB, ANXA5, FDXR, MUTYH, CYP2B6, ACSL3, MMP13, DSC2, DOHH, MTNR1B, ABCG8, KRT8, TERF1, SLC10A1, ACLY, ERBB2, DICER1, SIRT3, STAB2, ACKR1, AHSP, TNFRSF11B,
ABCA1, ACOX1, ABCG5, DCAF17, IL15, VMA22, CLU, H3C12

Gene set: Hemochromatosis
A metal metabolism disorder characterized by the accumulation of iron in various organs of the body. (Human Disease Ontology, DOID_2352)
